Organism: Homo sapiens
Source: Enrichr library Rare Diseases AutoRIF ARCHS4 Predictions
Set type: genes associated with a disease
Resource: https://amp.pharm.mssm.edu/geneshot/

Genes (200):
ABCA2, ABCC8, AC138969.4, AC255361.1, ACAP3, ADAM11, ADAMTS10, ADGRB2, ADGRL1, AMH, ARFGAP1, ARHGEF17, ARHGEF25, ASPNAT, ATN1, ATP1A3, BRICD5, BRSK1, BSN, BTBD2, CAMK2B, CAMTA2, CASKIN1, CBLN3, CBX6,
CHRD, CHRNB2, CIC, CLIP3, CLSTN3, CNTNAP1, COL16A1, CPE, CPLX1, CPLX2, CRTC1, CSNK1D, CTB-60B18.10, CTBP1, CTIF, DAB2IP, DDX11L1, DLG4, DMPK, DNASE1L2, DNM1, EHD3, EME2, EPB41L1, FAIM2,
FBXL16, FBXO41, FZR1, GABBR1, GABRD, GAS2L1, GDI1, GLIS2, GNAO1, GNAS, GRIN1, GRIN2C, GRM4, HCN2, HDAC10, HECTD4, HRH3, HSF4, INS, IQSEC3, JMJD8, KCNC1, KCNJ9, KCNT1, KIAA0513,
KIF12, KIF1A, KIF5A, KIFC2, KLC2, LENG8, LGI3, LMTK3, LRFN4, LTBP3, LYNX1, LZTR1, MAN2C1, MAP1A, MAP3K10, MAP3K12, MAPK8IP1, MAPK8IP2, MAPK8IP3, MAPKBP1, MC1R, MCF2L, MCRIP2, MEGF8, MICAL3,
MROH1, MSLNL, MTCL2, MTSS2, MTURN, MYLK, MYRF, MZF1, NCDN, NCOR2, NEURL1, NFASC, NFIC, NISCH, NPDC1, NPIPA1, NPTX1, OBSL1, PACS2, PACSIN1, PFKFB2, PHLDB1, PHYHIP, PIP5K1C, PITPNM2,
PKD1P1, PKD1P6, PLEKHG5, PLXNB1, PLXNB3, PNPLA7, PPFIA4, PRRT2, PSD, PTOV1, R3HDM2, RAB11FIP3, RABL6, RAP1GAP, RASGRF1, RGL3, RIN2, RP11-1212A22.1, RP11-958N24.1, RP5-1187M17.10, RTEL1-TNFRSF6B, RUNDC3A, SBF1, SCG5, SCN1B,
SEPTIN5, SGSM2, SH3BGRL2, SH3GLB2, SH3PXD2A, SHC2, SLC12A4, SLC12A5, SLC17A7, SLC22A17, SLC25A29, SLC27A1, SLC6A17, SLC8A2, SNAP25, SNPH, SPTAN1, SPTBN4, SRCIN1, SSPOP, STX1A, STX1B, STXBP1, SYNGAP1, SYNGR1,
SYT7, TEF, TIGD5, TLE2, TMEM120B, TMEM151B, TNK2, TNRC18, TNS2, TOM1L2, TPPP, TSPAN9, TSPYL1, TUBB4A, TUBGCP6, ULK1, UNC13A, UNC5A, UNC80, VWA5B2, WBP2, WDR90, WFIKKN1, ZNF276, ZSWIM8

Gene set: Polycystic kidneys severe infantile with tuberous sclerosis
